Gene set: sec13
Organism: Homo sapiens
Source: Harmonizome dataset GeneRIF Biological Term Annotations
Set type: biological term
Association: gene-biological term associations from literature-supported statements describing functions of genes
Measurement: association by literature curation
SEC13 homolog (S. cerevisiae). The protein encoded by this gene belongs to the SEC13 family of WD-repeat proteins. It is a constituent of the endoplasmic reticulum and the nuclear pore complex. It has similarity to the yeast SEC13 protein, which is required for vesicle biogenesis from endoplasmic reticulum during the transport of proteins. Multiple alternatively spliced transcript variants have been found. [provided by RefSeq, Oct 2008] (NCBI Entrez Gene Database, 6396)

Genes (5):
- MTOR (mechanistic target of rapamycin kinase)
- PSEN1 (presenilin 1)
- NUP98 (nucleoporin 98 and 96 precursor)
- SEC13 (SEC13 homolog, nuclear pore and COPII component)
- SEH1L (SEH1 like nucleoporin)
